Relations of Homo sapiens CELF6 in curated interaction databases, through Pathway Commons

CELF6 interacts with BTRC (BioGRID) [PMID 31534127]; CDKN1A (BioGRID) [PMID 31534127]; CRYBA1 (IntAct/BioGRID) [PMID 32296183]; DAZAP2 (IntAct) [PMID 32296183].